X-linked chondrodysplasia punctata 2
Homo sapiens, Alliance of Genome Resources disease annotations

A chondrodysplasia puncata that has material basis in mutation in the gene encoding delta(8)-delta(7) sterol isomerase emopamil-binding protein on chromosome Xp11.

Identifier: DOID:0080352
Synonyms: CDPX2; CDPXD; Conradi-Hunermann-Happle Syndrome; Conradi Hunermann Syndrome; Conradi Hünermann Happle syndrome; Conradi Hünermann Syndrome
Parent terms: is a X-linked dominant disease; is a chondrodysplasia punctata
Child terms with annotated genes: chondrodysplasia with platyspondyly, distinctive brachydactyly, hydrocephaly, and microphthalmia (1)
Evidence codes: IAGP association of genotype and phenotype

Associated genes (1):
- EBP (EBP cholestenol delta-isomerase): implicated, IAGP

Further genes annotated to more specific terms (1):
HDAC6
